Phox2b (paired-like homeobox 2b)
Mus musculus, TFLink, small-scale evidence

Targets (5):
- Fos (Fos proto-oncogene, AP-1 transcription factor subunit): inferred by curator [TRRUST]; PMID 29087512, 10395798
- Gata2 (GATA binding protein 2): inferred by curator [TRRUST]; PMID 29087512, 15329349
- Tlx2 (T cell leukemia, homeobox 2): inferred by curator [TRRUST]; PMID 29087512, 16402914
- Dbh (dopamine beta hydroxylase): inferred by curator [TRRUST]; PMID 9798905, 29087512
- Gata3 (GATA binding protein 3): inferred by curator [TRRUST]; PMID 29087512, 15329349
